Phenotype: abdominal 2 ventral monoscolopidial chordotonal organ vch1
Species: Drosophila melanogaster
Database: FlyBase phenotype annotations (phenotypic class, or the anatomical structure affected)
Description: Any abdominal ventral monoscolopidial chordotonal organ vch1 (FBbt:00002904) that is part of some abdominal segment 2 (FBbt:00000023).
Identifier: FBbt:00002906
Parent terms: is a abdominal ventral monoscolopidial chordotonal organ vch1; part of larval abdominal segment 2

Genes whose perturbation gives this phenotype (7):
- drk (downstream of receptor kinase): drk<unspecified> PMID:9056779
- Egfr (Epidermal growth factor receptor): Egfr<f6> PMID:9056779
- pnt (pointed): pnt<07825Δ78> PMID:9056779
- Ras85D (Ras oncogene at 85D): Ras85D<e2F> PMID:9056779
- rho (rhomboid): rho<6> PMID:8608867; rho<6> PMID:9056779; rho<hs.PSt> PMID:9056779
- Sos (Son of sevenless): Sos<unspecified> PMID:9056779
- spi (spitz): spi<unspecified> PMID:9056779
